abnormal spongiotrophoblast cell morphology
Mus musculus, Mouse Genome Informatics, Mammalian Phenotype annotations of single-gene genotypes

any structural anomaly of a trophoblast cell that arises in the junctional zone of the placenta

Identifier: MP:0008959
Parent terms: is a abnormal spongiotrophoblast layer morphology
Child terms with annotated genes: decreased spongiotrophoblast cell number (11)

Genes whose perturbation gives this phenotype (5):
- Peg10 (paternally expressed 10): Peg10<tm1Fuis>/Peg10<+> PMID:16341224
- Nipbl (NIPBL cohesin loading factor): Nipbl<Gt(RRS564)Byg>/Nipbl<+> PMID:32800293
- Elavl1 (ELAV like RNA binding protein 1): Elavl1<tm1.2Dkon>/Elavl1<tm1.2Dkon> PMID:19307312
- Hdac8 (histone deacetylase 8): Hdac8<tm1.2Eno>/Y PMID:32800293
- Hand1 (heart and neural crest derivatives expressed 1): Hand1<tm1Jcc>/Hand1<tm1Jcc> PMID:23911935

Further genes annotated to more specific terms (10):
Alkbh1 Ascl2 Ddx3x Ldoc1 Mecr Ncoa6 Pcgf6 Socs3 Sp3 Tlk2
